ENOTICUMAB
Homo sapiens, DGIdb

Targets (5):
- DLL4 (delta like canonical Notch ligand 4): inhibitor; ChEMBL, TALC, TTD
- NOTCH1 (notch receptor 1): other/unknown; MyCancerGenome
- NOTCH2 (notch receptor 2): other/unknown; MyCancerGenome
- NOTCH3 (notch receptor 3): other/unknown; MyCancerGenome
- NOTCH4 (notch receptor 4): other/unknown; MyCancerGenome
